increased histone H3-K9 acetylation at centromere during vegetative growth
Schizosaccharomyces pombe, PomBase single-locus phenotype annotations

A cellular process phenotype observed in the vegetative growth phase of the life cycle in which acetylation of lysine at position 9 of histone H3 in centromeric regions occurs to a greater extent than normal.

Identifier: FYPO:0000893
Synonyms: increased centromeric histone H3K9 acetylation during vegetative growth; increased histone H3K9 acetylation at centromere during vegetative growth
Parent terms: is a increased histone H3-K9 acetylation during vegetative growth
Child terms with annotated genes: increased histone H3-K14 acetylation at centromere during vegetative growth (3)

Genes whose perturbation gives this phenotype (9):
- clr6 (class 1 histone deacetylase Clr6): clr6-1 (amino_acid_mutation, Not assayed or wild type, cell growth assay) PMID:12526748
- dpb3 (DNA polymerase epsilon Dpb3): dpb3delta (deletion, Chromatin immunoprecipitation experiment) PMID:29109278
- sir2 (histone deacetylase, Sirtuin family, NAD-dependent Sir2): sir2-N247A (amino_acid_mutation, Not assayed or wild type, Chromatin immunoprecipitation experiment) PMID:23771057; sir2delta (deletion, Chromatin immunoprecipitation experiment) PMID:23771057
- dcr1 (dicer): dcr1delta (deletion, Chromatin immunoprecipitation experiment) PMID:15947136
- pst1 (Clr6 I prime and Rpd3L histone deacetylase complex subunit Pst1): pst1-1 (partial_amino_acid_deletion, Not assayed or wild type, cell growth assay) PMID:12526748
- clr4 (histone lysine H3-K9 methyltransferase (Suv39) Clr4): clr4delta (deletion, Chromatin immunoprecipitation experiment) PMID:25002536; clr4delta (deletion, Chromatin immunoprecipitation experiment) PMID:18761674; clr4delta (deletion, Chromatin immunoprecipitation experiment) PMID:15947136
- spt6 (transcription elongation factor Spt6): spt6-1 (partial_amino_acid_deletion, Not assayed or wild type, Chromatin immunoprecipitation experiment) PMID:21844224
- fft3 (protein Fft3): fft3delta (deletion, Chromatin immunoprecipitation experiment) PMID:21437270
- rpb2 (DNA-directed RNA polymerase II subunit Rpb2): rpb2-m203 (amino_acid_mutation, Not assayed or wild type, Chromatin immunoprecipitation experiment) PMID:15947136

Further genes annotated to more specific terms (1):
seb1
